Gene list: regulation of multicellular organism growth (GO:0040014)
Species: Caenorhabditis elegans
Database: WormEnrichr library GO Biological Process AutoRIF
Set type: genes linked to the term through PubMed papers that mention both

Genes (21):
- atfs-1 (Stress activated transcription factor atfs-1)
- cye-1 (G1/S-specific cyclin-E)
- daf-16 (Forkhead box protein O)
- daf-2 (Insulin-like receptor subunit beta;Protein kinase domain-containing protein;receptor protein-tyrosine kinase)
- daf-9 (3-ketosteroid oxygenase;Cytochrome P450)
- fem-1 (Sex-determining protein fem-1)
- fzy-1 (WD repeat-containing protein fzy-1)
- him-3 (HORMA domain-containing protein)
- hlh-30 (Helix-loop-helix protein 30)
- lin-35 (Retinoblastoma-like protein homolog lin-35)
- mls-2 (Homeobox protein mls-2)
- mrpl-36 (Ribosomal protein)
- ppk-3 (1-phosphatidylinositol-3-phosphate 5-kinase)
- rpl-37A (Large ribosomal subunit protein eL43)
- sem-2 (Transcription factor sem-2)
- sem-4 (Spalt-like protein sem-4)
- sir-2.1 (NAD-dependent protein deacetylase sir-2.1)
- smo-1 (Small ubiquitin-related modifier)
- sqst-1 (ZZ-type domain-containing protein)
- ubh-4 (Ubiquitin carboxyl-terminal hydrolase ubh-4)
- xbp-1 (X-box-binding protein 1)
